Organism: Mus musculus
Source: Enrichr library MGI Mammalian Phenotype Level 4 2024
Set type: genes associated with a phenotype
Resource: http://www.informatics.jax.org/

Genes (12):
Bcar3, Col4a2, Col8a2, Foxe3, Gnpat, Loxl1, Lyst, Mcph1, Otx1, Pax6, Pxdn, Sh3pxd2b

Set: Abnormal Eye Anterior Chamber Morphology MP:0005205
